MP:0005576 decreased pulmonary ventilation
Mus musculus, Enrichr library MGI Mammalian Phenotype 2017

Set type: genes associated with a phenotype

Genes (9):
Ache, Drd2, Gpr4, Hbb-b1, Lepr, Mir34a, Muc5b, P2rx2, Pkdcc
